# Mon1-Ccz1 complex

Organism: Rattus norvegicus
Source: Gene Ontology annotations
Aspect: cellular component
Evidence codes: IBA biological aspect of ancestor; IEA electronic annotation; ISO sequence orthology

A protein complex that functions as a guanine nucleotide exchange factor (GEF) and converts Rab-GDP to Rab-GTP. In S. cerevisiae, this complex consists of at least Mon1 and Ccz1, and serves as a GEF for the Rab Ypt7p.

Genes annotated directly (4):
- Ccz1 (CCZ1 vacuolar protein trafficking and biogenesis associated): part of, IEA; IBA; ISO
- Mon1a (MON1 vesicular trafficking associated A): part of, ISO
- Mon1b (MON1 vesicular trafficking associated B): part of, IBA; ISO
- Rmc1 (regulator of MON1-CCZ1): part of, IEA; ISO

Identifier: GO:0035658
Parent terms: is a guanyl-nucleotide exchange factor complex; part of late endosome
